Gene set: hyperreactivity
Species: Homo sapiens
Database: Harmonizome dataset GeneRIF Biological Term Annotations
Set type: biological term
Association: gene-biological term associations from literature-supported statements describing functions of genes
Measurement: association by literature curation

Genes (23):
- ADAM33 (ADAM metallopeptidase domain 33)
- ADORA3 (adenosine A3 receptor)
- BDKRB1 (bradykinin receptor B1)
- BDKRB2 (bradykinin receptor B2)
- C4B (complement C4B (Chido/Rodgers blood group))
- CD14 (CD14 molecule)
- CRP (C-reactive protein)
- F2RL1 (F2R like trypsin receptor 1)
- GNB3 (G protein subunit beta 3)
- HTR2A (5-hydroxytryptamine receptor 2A)
- IL10 (interleukin 10)
- IL13 (interleukin 13)
- ITPKC (inositol-trisphosphate 3-kinase C)
- KITLG (KIT ligand)
- NFKB1 (nuclear factor kappa B subunit 1)
- NPSR1 (neuropeptide S receptor 1)
- PTPRC (protein tyrosine phosphatase receptor type C)
- SCGB1A1 (secretoglobin family 1A member 1)
- SERPINE1 (serpin family E member 1)
- SHC1 (SHC adaptor protein 1)
- TBX21 (T-box transcription factor 21)
- TLR3 (toll like receptor 3)
- VASP (vasodilator stimulated phosphoprotein)
